Organism: Homo sapiens
Source: Harmonizome dataset HPO Gene-Disease Associations
Set type: phenotype
Association: gene-phenotype associations by mapping disease genes to disease phenotypes
Measurement: association by data aggregation

Genes (84):
SNAP29, COQ6, WT1, DGKE, MKKS, FGA, LZTFL1, NPHS1, LIG4, COL4A5, FN1, MT-ND6, GATA3, BBS9, BBS7, RMRP, SERPINA1, MT-ND1, NPHP1, MEFV, NPHS2, MT-TH, MT-TW, MT-TF, ARL6,
CASP10, PTPRO, BBS10, SLC17A5, MT-ND4, NLRP3, ITGA3, PLCE1, COQ8B, IFIH1, LMX1B, MKS1, BBS5, SMARCAL1, CHD7, LYZ, PAX2, MT-ND5, MT-TS1, PMM2, ARHGDIA, SDCCAG8, MT-TL1, BBS12, IL7R,
WDPCP, TTC8, BBIP1, COL4A4, MT-CO3, TRPC6, INF2, COL4A3, ADA, BBS4, LAMB2, PRKCD, BBS1, IL2RG, CEP290, C3, RAG2, SCARB2, IFT27, PDSS2, MT-TQ, COQ2, BBS2, RAG1, MYO1E,
GSN, TRIM32, DCLRE1C, GLA, APOA1, MT-TS2, MT-CO1, CHST14, MT-CO2

Set: nephrotic syndrome
Xref MGI. (Human Disease Ontology, DOID_1184)
Link: http://compbio.charite.de/hpoweb/showterm?id=HP:0000100
